Onda 7
Homo sapiens, Enrichr library DepMap CRISPR GeneDependency CellLines 2023

Set type: genes whose CRISPR knockout reduces the fitness of a cancer cell line
Resource: https://depmap.org/

Genes (300):
NCKAP5L EEFSEC TLN1 PALB2 EGLN1 TAF13 HSF1 TEDC2 GPI TUBD1 CIRSR NR2C2AP KIF20B DICER1 BBLN NCDN BARD1 SPAG5 RAB5C TMCO6 FRS2 BRCA1 PARL CLEC18B KPNA6
USE1 KIF18B RANBP1 NSMCE2 USP1 BRD2 FAM50A NCKAP1 DERL2 ORC3 PAXIP1 SOCS3 CWC25 RND2 USP17L10 SP1 C3orf38 KDSR UBE2H TAF1D ANKRD52 RMND5A TSEN34 BAZ1B C19orf25
LYZ SEPSECS ALG6 LIN54 AGAP9 LGALS9 TEDC1 CNN2 PRAMEF20 KRTAP4-3 SMPD4 DUXA UBB AMBRA1 FOSL1 BCAR1 KRTAP4-8 HCFC1R1 CNOT11 PTTG1 MBTPS2 RASA4 MT1X INTS14 KLF16
CNOT2 TPRKB NFRKB SCAF1 LRRC37A2 KRT33A LENG8 CASC3 SRD5A3 C18ORF21 UTP14A THRAP3 PXN VTI1B HNRNPR MIMS1 UBE2S PTPN1 STAMBP ALG5 YEATS2 PSRC1 RPS6KB1 PDCD5 ILK
STK11 CROCC MALL ITGAV NISCH FAM229A ICE2 GMNN NUP35 HAP1 DOLPP1 MIOS STUB1 TRIO OST4 AMY2A PTMS OR4D9 CARNMT1 CENPP COG2 AIP TRNP1 UCHL5 HEXIM1
TM2D2 RSPH9 RBSN GGNBP2 ATP5MG VPS4A NME2 BLTP2 PKN2 GOLT1B MRPS15 CCDC12 CCDC43 ELOF1 ALG8 SNAP29 PIK3R4 ADAT3 FOXF1 PDCL3 DNAJA1 KMT5B MON2 CERS2 JAZF1
LPAR1 IMMT ALG10B MED7 NOA1 ELMO2 MRPL11 MZT2A LLPH CHTF8 CNOT9 SAMD4B HNRNPA2B1 POLR1G EEF1E1 ZNHIT1 UBE2G2 SSX5 PDS5B LCE1B EEF1AKMT3 NUTM2A H2BC3 JUNB WDR26
RHOC RFC1 SEC62 PI4KB MRPL3 GPAT2 LARP4 ZNF468 ATXN7L3 SEPHS2 CSDE1 ZFC3H1 H3-4 ZBTB7A HNRNPA1L2 LGALS9B MSL1 POM121 SETDB1 ZNF273 PLEKHM1 POTEH H2AC7 AGAP2 ASCC3
MYO1H C17orf58 SRRM2 FLII KPNA2 KRTAP5-3 KLHL11 MIX23 DPH1 PDPR TRMT6 RPP25L LMNA EIF3K PCNP NUP58 WDR73 NIPBL MAEA SPCS1 METTL1 PRPF39 CRK CD2BP2 CTDNEP1
TUBE1 FBXL18 PRKAR1A TEAD1 RTTN PAN2 TSPAN31 STARD7 RHOA DPM3 C9orf78 VCL EIF5B INTS13 FOXK1 PRDM10 BMPR1A UBALD1 WDR4 TEFM PSTK LENG1 PPIH DDX1 GPATCH1
UBA6 CCS SPTSSA INTS15 TMSB10 MDM2 GOLGA8R TNFRSF8 FERMT2 RPRD1B DCTN1 SPICE1 CYFIP1 HSBP1 SNRNP48 SLX9 OS9 ITGB5 BRAT1 PTK2 DSCC1 COIL GOLGA8N ADRM1 EIF5AL1
LCE3A LSM12 TRPC4AP PNRC2 KRTAP9-6 RTRAF PNKP DNLZ LRRC37A3 KIF2C OR4C46 ARMC5 H3-3B MT2A EFR3A RELA TACC3 KMT2D KDM8 ATXN10 HAPLN2 TOX4 EHMT2 ARPC2 TIMM8A
